Organism: Homo sapiens
Source: Gene Ontology annotations
Aspect: biological process
Evidence codes: IDA direct assay; IEA electronic annotation; ISS sequence or structural similarity; TAS traceable author statement

Genes annotated directly (18):
- CIB2 (calcium and integrin binding family member 2): involved in, IDA PMID:23023331; IDA PMID:26173970
- HSP90B1 (heat shock protein 90 beta family member 1): acts upstream of or within, IDA PMID:19000834
- P2RX3 (purinergic receptor P2X 3): involved in, IDA PMID:27626375
- P2RX4 (purinergic receptor P2X 4): involved in, IDA PMID:10515189; IEA
- P2RX7 (purinergic receptor P2X 7): involved in, TAS (occurs in microglial cell) PMID:12151016
- P2RY1 (purinergic receptor P2Y1): involved in, TAS (occurs in glial cell; occurs in neuron projection bundle connecting eye with brain) PMID:12151016
- P2RY11 (purinergic receptor P2Y11): involved in, IDA PMID:18048695
- P2RY12 (purinergic receptor P2Y12): involved in, ISS; IEA
- P2RY2 (purinergic receptor P2Y2): involved in, TAS (occurs in glial cell; occurs in neuron projection bundle connecting eye with brain) PMID:12151016
- P2RY4 (pyrimidinergic receptor P2Y4): involved in, TAS (occurs in glial cell; occurs in neuron projection bundle connecting eye with brain) PMID:12151016
- PDXP (pyridoxal phosphatase): acts upstream of or within, IDA PMID:19000834
- RYR3 (ryanodine receptor 3): involved in, ISS
- SOD1 (superoxide dismutase 1): involved in, IEA
- SSH1 (slingshot protein phosphatase 1): acts upstream of or within, IDA PMID:19000834
- TAF1 (TATA-box binding protein associated factor 1): involved in, IDA (part of cellular response to UV) PMID:24289924
- TOP2B (DNA topoisomerase II beta): involved in, IEA
- TRPM4 (transient receptor potential cation channel subfamily M member 4): involved in, IEA
- TRPV1 (transient receptor potential cation channel subfamily V member 1): involved in, ISS

GO term: cellular response to ATP
Any process that results in a change in state or activity of a cell (in terms of movement, secretion, enzyme production, gene expression, etc.) as a result of an ATP (adenosine 5'-triphosphate) stimulus.
Identifier: GO:0071318
Synonyms: cellular response to adenosine 5'-triphosphate; cellular response to adenosine triphosphate
Parent terms: is a response to ATP; is a cellular response to nitrogen compound; is a cellular response to oxygen-containing compound
